GO term: regulation of innate immune response
Species: Caenorhabditis elegans
Database: Gene Ontology annotations
Description: Any process that modulates the frequency, rate or extent of the innate immune response, the organism's first line of defense against infection.
Identifier: GO:0045088
Parent terms: is a regulation of response to biotic stimulus; is a regulation of defense response; is a regulation of response to external stimulus; is a regulation of immune response
Regulates: regulates innate immune response
Child terms with annotated genes: positive regulation of innate immune response (4); negative regulation of innate immune response (4); regulation of pattern recognition receptor signaling pathway (3)
Aspect: biological process
Evidence codes: IMP mutant phenotype

Genes annotated directly (4):
- hda-1 (Histone deacetylase 1): involved in, IMP (happens during mitochondrial unfolded protein response) PMID:32934238
- fat-3 (Delta(6)-fatty-acid desaturase fat-3;Fatty acid desaturase domain-containing protein): involved in, IMP PMID:19023415
- nhr-14 (Nuclear hormone receptor family member nhr-14): involved in, IMP PMID:31532389
- dve-1 (Homeobox protein dve-1): involved in, IMP (happens during mitochondrial unfolded protein response) PMID:32934238

Further genes annotated to more specific terms (10):
- nol-6 (Nucleolar protein 6)
- K07B1.7 (G-patch domain-containing protein)
- Y17G9B.5 (Evolutionarily conserved signaling intermediate in Toll pathway, mitochondrial)
- octr-1 (G-protein coupled receptors family 1 profile domain-containing protein)
- tir-1 (ADP-ribosyl cyclase/cyclic ADP-ribose hydrolase;NAD(+) hydrolase tir-1;Sterile alpha and TIR motif-containing protein 1)
- Y77E11A.12 (GRAM domain-containing protein)
- zip-3 (Transcription factor zip-3)
- atf-7 (Transcription factor atf-7)
- akir-1 (Akirin)
- tomm-70 (Mitochondrial import receptor subunit tomm-70)
